Organism: Gallus gallus
Source: Gene Ontology annotations
Aspect: molecular function
Evidence codes: IBA biological aspect of ancestor; IEA electronic annotation

Genes annotated directly (3):
- SNX1 (sorting nexin 1): enables, IEA
- SNX4 (sorting nexin 4): enables, IEA
- LEP: enables, IBA

GO term: leptin receptor binding
Binding to a leptin receptor.
Identifier: GO:1990460
Parent terms: is a signaling receptor binding
